Organism: Mus musculus
Source: miEAA, GO Annotations indirect mature

microRNAs (3):
mmu-miR-19b-3p, mmu-miR-24-3p, mmu-miR-301b-3p

microRNA set: IMP salvage (GO:0032264)
